# hesperetin

Organism: Homo sapiens
Source: DSigDB
Evidence: ChEMBL activity

Targets (8):
- PPARG (peroxisome proliferator activated receptor gamma)
- CYP2C9 (cytochrome P450 family 2 subfamily C member 9): AC50 10000.0 nM; Potency 10000.0 nM
- TGFBR2 (transforming growth factor beta receptor 2)
- CYP3A4 (cytochrome P450 family 3 subfamily A member 4): Potency 15848.9 nM
- NR1H3 (nuclear receptor subfamily 1 group H member 3)
- CYP2C19 (cytochrome P450 family 2 subfamily C member 19): Potency 7943.3 nM; AC50 5011.87 nM; Potency 5011.9 nM
- HIF1A (hypoxia inducible factor 1 subunit alpha): Potency 5011.9 nM
- CYP1A2 (cytochrome P450 family 1 subfamily A member 2): AC50 3162.28 nM
